Organism: Homo sapiens
Source: miEAA, NPInter precursor

microRNAs (2):
- hsa-mir-6766
- hsa-mir-6838

microRNA set: RP11-742N3.1
